Relations of Homo sapiens BRSK2 in MSigDB transcription factor motif sets, through Pathway Commons

BRSK2 has its expression controlled by AHR; HIF1A; LEF1; MAZ; MYOD1; NHLH1; REPIN1; SP1; TCF3; UBP1; YY1; ZBTB14.